Organism: Homo sapiens
Source: Enrichr library HuBMAP ASCTplusB augmented 2022
Set type: marker genes of a cell type
Resource: https://hubmapconsortium.github.io/ccf-asct-reporter/

Genes (102):
DPYSL3, GPT2, ACKR1, FBXL7, CLDN5, ROBO4, IGFBP6, RSPO3, FXYD6, LRCH2, DNER, NOVA2, DCN, TCEAL5, PLCD3, PHYHIP, JPH2, GJA4, HOXA7, COX4I2, LMOD1, RBM24, HAND2, VWF, RTL8B,
CILP, HSPB8, SCARA3, EBF3, CLEC3B, ANGPTL2, SERPING1, MRGPRF, ACTG2, PTPN14, DKK3, FIBIN, MSRB3, SOX7, TRPC4, PAQR5, DAAM2, HSPB7, MGP, C1S, ALPL, NALF1, PITPNM3, DPT, C7,
EPHX4, SH3RF3, PCDHB10, NGF, GFRA1, CNTNAP2, HOXC5, TMEM100, RASIP1, GAS7, PALD1, KCNJ8, EPHA7, FBLN2, RAB3IL1, FLNC, TENT5B, NES, MYLK, TEK, NSG2, PCDHB12, NMNAT2, SOX17, PRIMA1,
ADAMTS8, CD248, IFITM3, HSPB2, CSPG4, ARHGEF17, DUSP26, PYGL, APCDD1, SCN1B, SRPX, MEOX2, LGI4, DES, RUNDC3A, ISLR, SMPX, MEDAG, CRYAB, FAM162B, IP6K3, GJA5, TSPAN11, C1R, NDRG4,
GLRB, PID1

Gene set: Endothelial cells - Small Intestine
